Organism: Rattus norvegicus
Source: miEAA, GO Annotations indirect mature

microRNAs (2):
rno-miR-124-3p rno-miR-29b-3p

microRNA set: extracellular matrix structural constituent (GO:0005201)
